GO term: postsynaptic endosome membrane
Species: Mus musculus
Database: Gene Ontology annotations
Description: The lipid bilayer surrounding a postsynaptic endosome.
Identifier: GO:0098895
Parent terms: is a endosome membrane; part of postsynaptic endosome
Child terms with annotated genes: postsynaptic early endosome membrane (1); postsynaptic recycling endosome membrane (9); extrinsic component of postsynaptic endosome membrane (2)
Aspect: cellular component
Evidence codes: IDA direct assay

Genes annotated directly (2):
- Mkln1 (muskelin 1, intracellular mediator containing kelch motifs): is active in, IDA (part of hippocampal formation) PMID:21482357
- Anp32e (acidic nuclear phosphoprotein 32 family member E): is active in, IDA (part of glutamatergic synapse; part of cerebellum) PMID:16420440

Further genes annotated to more specific terms (11):
Abhd17a, Abhd17b, Akap5, Gripap1, Myo5b, Rab11fip3, Snx1, Stx12, Tfrc, Tmub1, Zdhhc2
